Organism: Homo sapiens
Source: Probes & Drugs

Targets (6):
- EPHX1 (epoxide hydrolase 1): biochemical pActivity 6.72
- RAB9A (RAB9A, member RAS oncogene family): biochemical pActivity 5.45
- LMNA (lamin A/C): biochemical pActivity 4.95
- EPHX2 (epoxide hydrolase 2): biochemical pActivity 6.72
- TSHR (thyroid stimulating hormone receptor): biochemical pActivity 4.5
- NPC1 (NPC intracellular cholesterol transporter 1): biochemical pActivity 5.35

Compound: PD178907
